# digestive system

Organism: Drosophila melanogaster
Source: FlyEnrichr library Anatomy GeneRIF
Set type: genes linked to the term through PubMed papers that mention both

Genes (38):
- Lk (Leucokinin)
- Piezo (piezo)
- Pgant4 (Polypeptide N-Acetylgalactosaminyltransferase 4)
- PGRP-LB (Peptidoglycan recognition protein LB)
- nub (nubbin)
- Lgr1 (Leucine-rich repeat-containing G protein-coupled receptor 1)
- 192347
- RYa (RYamide)
- FoxL1 (Forkhead box L1)
- Crys (Crystallin)
- N (Notch)
- Tango1 (Transport and Golgi organization 1)
- dve (defective proventriculus)
- ds (dachsous)
- foxo (forkhead box, sub-group O)
- crb (crumbs)
- gl (glass)
- KCNQ (KCNQ potassium channel)
- sdt (stardust)
- Ire1 (Inositol-requiring enzyme-1)
- zfh2 (Zn finger homeodomain 2)
- e (ebony)
- InR (Insulin-like receptor)
- hpo (hippo)
- Mvl (Malvolio)
- PPO1 (Prophenoloxidase 1)
- tnc (tenectin)
- Sur (Sulfonylurea receptor)
- mirr (mirror)
- sim (single-minded)
- Atg6 (Autophagy-related 6)
- Hand (hand)
- TfAP-2 (Transcription factor AP-2)
- so (sine oculis)
- POSH (Plenty of SH3s)
- Xbp1 (X box binding protein-1)
- salr (spalt-related)
- Myo31DF (Myosin 31DF)
